GO term: neuroblast division in subventricular zone
Species: Xenopus tropicalis
Database: Gene Ontology annotations
Description: The division of neuroblasts in the subventricular zone of the forebrain. The interneuron precursors that these cells give rise to include adult olfactory bulb interneurons and migrate tangentially.
Identifier: GO:0021849
Parent terms: is a neuroblast division; part of cell proliferation in forebrain
Aspect: biological process
Evidence codes: IBA biological aspect of ancestor

Genes annotated directly (1):
- akna (AT-hook transcription factor): involved in, IBA
